Gene list: HS751T
Species: Homo sapiens
Database: Harmonizome dataset CCLE Cell Line Gene Mutation Profiles
Description: disease: lymphoma; Hodgkins disease (Cell Line Ontology, CLO_0004097)
Set type: cell line
Association: gene-cell line associations by mutation of gene in cell line
Measurement: gene mutation by hybrid capture sequencing

Genes (80):
NR1H2, STK31, PAX3, CREB3L2, TEC, DNAH8, FANCD2, ABCC4, MECOM, RAPGEF2, CXCL12, GRIA3, MAPK14, EDN1, ALPK2, BLK, NCAM1, MAML3, ITGB1, MAPKAPK3, EP300, MAP3K14, FGFR2, ETV1, MCM3AP-AS1,
STK25, PIK3C2G, POMK, MEF2A, HIF1A, MAF, ITPR2, BCR, FLI1, BAG6, MAK, ALPK1, CLTCL1, FN1, NCOA3, RBL1, CDK11B, ADAM28, AAK1, HNF1A, MAP3K1, PIP4K2C, TMEM123, APBB1IP, PGR,
NEK3, HERC2, VEGFC, NPR1, MLLT6, EPHA6, CEP43, TP63, MTMR11, NFATC1, MSH3, CACNB2, ILK, ADAM17, TLK1, GUCY2C, AKAP12, BIRC5, STRADA, YES1, CDK10, TENM1, MN1, ITGB4, TRPS1,
FGFR3, PRKDC, BMP4, MAP3K4, NAV3
